Organism: Escherichia coli K-12
Source: Gene Ontology annotations
Aspect: biological process
Evidence codes: IBA biological aspect of ancestor; IDA direct assay; IEA electronic annotation

Genes annotated directly (1):
- putA (fused DNA-binding transcriptional repressor/proline dehydrogenase/1-pyrroline-5-carboxylate dehydrogenase PutA): involved in, IDA PMID:12009917; IDA PMID:1618807; IEA; IBA

GO term: L-proline catabolic process
The chemical reactions and pathways resulting in the breakdown of L-proline.
Identifier: GO:0006562
Synonyms: proline breakdown; proline catabolism; proline degradation
Parent terms: is a L-proline metabolic process; is a amino acid catabolic process; is a proteinogenic amino acid catabolic process
